GOBP_C_TERMINAL_PROTEIN_AMINO_ACID_MODIFICATION
Mus musculus, MSigDB 2026.2.Mm, GO biological process

C-terminal protein amino acid modification

Exact source: GO:0018410

Members (11):
Irgm2, Agtpbp1, Wipi2, Irgm1, Atg7, Lcmt2, Atg16l1, Lcmt1, Icmt, Atg5, Igtp
